Disease: biliary tract cancer
Species: Homo sapiens
Database: Alliance of Genome Resources disease annotations
Description: A hepatobiliary system cancer that results in malignant growth located in the gallbladder or located in the bile duct.
Identifier: DOID:4607
Synonyms: malignant tumour of biliary tract
Parent terms: is a hepatobiliary system cancer
Child terms with annotated genes: gallbladder cancer (40); bile duct cancer (120)
Evidence codes: IAGP association of genotype and phenotype; IEP expression pattern

Associated genes (3):
- APOB (apolipoprotein B): marker, IEP PMID:18076041
- CYP1A1 (cytochrome P450 family 1 subfamily A member 1): implicated, IAGP PMID:19168589
- PPARD (peroxisome proliferator activated receptor delta): marker, IEP PMID:18497548

Further genes annotated to more specific terms (150):
ABCC2, ABO, ACE, ACTR3, ADRB2, ALB, ALOX5, ANTXR1, ANXA2, ANXA8, APC, APOA1, APOE, ARID1A, ASPH, ATG101, AXIN2, BAP1, BECN1, BIRC3, BRAF, BUB1B, CALR, CCR5, CDK1,
CDKN2A, CFL1, CLPTM1L, CST1, CYCS, CYP17A1, DACT2, DDR2, DPYD, EGF, EPO, EPOR, EZH2, FAS, FASLG, FGF2, FOXP3, FSCN1, FUT1, FUT2, GATA6, GLI1, GNAS, GPX3, GSTM1,
GSTP1, HDAC6, HGF, HSP90AA1, HSP90AB1, IDH2, IFITM1, IL10, IL1R2, IL4R, IL6, INS, JUNB, KEAP1, KIT, KMT2C, KRAS, KRT7, LCN2, LRP1B, MDM2, MET, MGMT, MIR152, MIR155,
MIR192, MIR200B, MIR21, MIR221, MIR31, MIR494, MKI67, MMP2, MMP9, MSLN, MTHFR, MTUS1, MUC1, MUC16, MUC2, MUC3A, MUC4, MUC5AC, MUC5B, MUC6, NAT2, NCAM1, NOS2, NOTCH1, NR1H4,
OGG1, OSBP2, OSBPL7, PANX2, PAWR, PBRM1, PIR, PPIA, PPP3CA, PREX2, PRRG4, PRSS2, PRSS56, PTCH1, PTEN, PTGS2, RAC1, RASSF8, RBP4, REG1A, RICTOR, RNF39, RNF43, RUNX1, RUNX3,
SLC4A4, SLC60A1, SLC7A5, SMAD4, SOCS3, SOX17, SOX2, TEP1, TERC, TERT, TGFA, TGFB1, TGFBR2, THBS1, TJP1, TNC, TNFAIP3, TTR, TYMP, UBR5, UGT1A9, WDHD1, WNT9A, XPO1, XRCC1
